Organism: Homo sapiens
Source: DisGeNET, all sources
Class: Disease or Syndrome

Score below 0.1, mostly text-mined (6):
- BCL2 (BCL2 apoptosis regulator)
- CDO1 (cysteine dioxygenase type 1)
- CEACAM5 (CEA cell adhesion molecule 5)
- VEGFA (vascular endothelial growth factor A)
- CXCR6 (C-X-C motif chemokine receptor 6)
- CXCL16 (C-X-C motif chemokine ligand 16)

Disease: Xanthogranulomatous cholecystitis
UMLS: C1337035
